Organism: Candida tropicalis MYA-3404
Source: Gene Ontology annotations
Aspect: biological process
Evidence codes: IEA electronic annotation

Genes annotated directly (1):
- GUK1 (guanylate kinase): acts upstream of or within, IEA

Further genes annotated to more specific terms (62):
POS5, GND1, CRP1, CTRG_04987, YNK1, CTRG_03983, TFP1, PFK1, ADE8, CYR1, CTRG_01398, ATP7, CCC2, GPM2, ADE5,7, ADE12, TAL1, RKI1, PGK1, ATP3, PMR1, CTRG_01044, CTRG_01184, CDC19, GLK1,
ENO1, ADE1, FBA1, VMA2, ADE2, CTRG_02249, CTRG_01783, CTRG_01244, ENA2, CTRG_00007, ADE13, SOL3, PFK2, ATP20, CTRG_04945, CTRG_04268, CTRG_02095, PDA1, ADE17, CTRG_04991, GUA1, ATP16, ATP4, PGI1, CTRG_04184,
PDE1, ATP2, HPD1, NPT1, ATP5, ATP1, CTRG_04858, GPM1, ADE6, CTRG_03162, CTRG_01784, PMA1

GO term: purine nucleotide metabolic process
The chemical reactions and pathways involving a purine nucleotide, a compound consisting of nucleoside (a purine base linked to a deoxyribose or ribose sugar) esterified with a phosphate group at either the 3' or 5'-hydroxyl group of the sugar.
Identifier: GO:0006163
Synonyms: purine nucleotide metabolism
Parent terms: is a nucleotide metabolic process; is a purine-containing compound metabolic process
Child terms with annotated genes: purine nucleotide biosynthetic process (40); purine nucleotide catabolic process (13); NADP+ metabolic process (9); purine ribonucleotide metabolic process (44); NAD+ metabolic process (7); cyclic purine nucleotide metabolic process (2)
